Gene list: metanephric glomerular epithelial cell development
Species: Homo sapiens
Database: Harmonizome dataset GO Biological Process Annotations 2023
Description: The process whose specific outcome is the progression of a metanephric glomerular epithelial cell over time, from its formation to the mature structure. Metanephric glomerular epithelial cells are specialized epithelial cells that form part of the metanephric glomerulus; there are two types, metanephric glomerular parietal epithelial cells and metanephric glomerular visceral epithelial cells. (Gene Ontology, GO_0072313)
Link: http://amigo.geneontology.org/amigo/term/GO_0072313
Set type: biological process
Association: gene-biological process associations from curated gene annotations
Measurement: association by literature curation

Genes (1):
- NPHS2 (NPHS2 stomatin family member, podocin)
